GO term: intracellular signaling cassette
Species: Bos taurus
Database: Gene Ontology annotations
Description: An intracellular signaling module that is part of larger signaling pathways that can be initiated either intracellularly or by cell surface receptors. Intracellular signaling cassettes are discrete signaling units that are often shared by multiple signaling pathways.
Identifier: GO:0141124
Synonyms: intracellular signaling cascade; intracellular signaling module
Parent terms: is a intracellular signal transduction
Child terms with annotated genes: MAPK cascade (83); canonical NF-kappaB signal transduction (21); small GTPase-mediated signal transduction (145); calcium-mediated signaling (80); nitric oxide-cGMP-mediated signaling (4); non-canonical NF-kappaB signal transduction (9); phosphatidylinositol 3-kinase/protein kinase B signal transduction (30); SMAD protein signal transduction (10); integrated stress response signaling (13); cAMP/PKA signal transduction (10); phospholipase C/protein kinase C signal transduction (2)
Aspect: biological process
Further genes annotated only to more specific terms: 379
Evidence codes: IEA electronic annotation

Genes annotated directly (3):
- PDPK1 (3-phosphoinositide dependent protein kinase 1): involved in, IEA
- TRAF6 (TNF receptor associated factor 6): involved in, IEA
- NFKB2 (nuclear factor kappa B subunit 2): involved in, IEA
